Set: PMC10856016__F2
Species: Homo sapiens
Database: Harmonizome dataset PFOCR Pathway Figure Associations 2024
Description: Phosphatidylinositol 3-kinase (PI3K) protein kinase B (AKT)/mammalian target of rapamycin (mTOR), PI3K/AKT/mTOR, and mitogen-activated protein kinase (MAPK) signaling pathway activation in gastric cancer (GC) (Pathway Figure Optical Character Recognition, )
Study: PMC10856016
Link: https://pfocr.wikipathways.org/figures/PMC10856016__F2.html
Set type: pathway
Association: protein-pathway associations extracted from figures in published literature
Measurement: association by literature curation

Genes (12):
- BAD (BCL2 associated agonist of cell death)
- BAX (BCL2 associated X, apoptosis regulator)
- EGFR (epidermal growth factor receptor)
- EIF4E (eukaryotic translation initiation factor 4E)
- ERBB3 (erb-b2 receptor tyrosine kinase 3)
- FGFR2 (fibroblast growth factor receptor 2)
- FOXO1 (forkhead box O1)
- GC (GC vitamin D binding protein)
- KRAS (KRas proto-oncogene, GTPase)
- MTOR (mechanistic target of rapamycin kinase)
- PIK3CA (phosphatidylinositol-4,5-bisphosphate 3-kinase catalytic subunit alpha)
- TP53 (tumor protein p53)
